# arrhythmogenic right ventricular cardiomyopathy

Organism: Xenopus tropicalis
Source: Alliance of Genome Resources disease annotations
Evidence codes: IEA electronic annotation

An intrinsic cardiomyopathy that is characterized by hypokinetic areas involving the free wall of the right ventricle, with fibrofatty replacement of the right ventricular myocardium, with associated arrhythmias originating in the right ventricle and limited or no involvement of the left ventricle.

Associated genes (14):
- actn2 (actinin alpha 2): implicated via orthology, IEA based on ACTN2 (Hsa)
- cdh2 (cadherin 2): implicated via orthology, IEA based on CDH2 (Hsa)
- des (desmin, gene 1): implicated via orthology, IEA based on DES (Hsa)
- dsc3 (desmocollin 3): implicated via orthology, IEA based on DSC2 (Hsa); IEA based on dsc2l (Dre) | marker via orthology, IEA based on DSC2 (Hsa)
- dsg2 (desmoglein 2): implicated via orthology, IEA based on DSG2 (Hsa); IEA based on DSG2 (Hsa), Dsg2 (Mmu) | marker via orthology, IEA based on DSG2 (Hsa)
- gja1 (gap junction protein alpha 1): marker via orthology, IEA based on GJA1 (Hsa)
- il6r (interleukin 6 receptor): marker via orthology, IEA based on IL6R (Hsa)
- jup (junction plakoglobin): marker via orthology, IEA based on JUP (Hsa)
- lmna (lamin A/C): implicated via orthology, IEA based on LMNA (Hsa)
- pdlim3 (PDZ and LIM domain 3): implicated via orthology, IEA based on Pdlim3 (Mmu)
- pkp2 (plakophilin 2): implicated via orthology, IEA based on PKP2 (Hsa)
- ppp1r13l (protein phosphatase 1 regulatory subunit 13 like): implicated via orthology, IEA based on Ppp1r13l (Mmu)
- scn5a (sodium channel, voltage gated, type V alpha subunit): marker via orthology, IEA based on SCN5A (Hsa)
- tmem43 (transmembrane protein 43): implicated via orthology, IEA based on TMEM43 (Hsa)

Further genes annotated to more specific terms (3):
ctnna3 ldb3 rpsa

Identifier: DOID:0050431
Synonyms: Arrhythmogenic Right Ventricular Cardiomyopathy Dysplasia; Arrhythmogenic Right Ventricular Dysplasia; ARVC; ARVD; ARVD-C; CARDIOMYOPATHY, ARVC
Parent terms: is a intrinsic cardiomyopathy; is a congenital heart disease
Child terms with annotated genes: myofibrillar myopathy 1 (2); Naxos disease (1); arrhythmogenic right ventricular dysplasia 14 (1); arrhythmogenic right ventricular dysplasia 5 (2); arrhythmogenic right ventricular dysplasia 9 (1); arrhythmogenic right ventricular dysplasia 10 (1); arrhythmogenic right ventricular dysplasia 11 (1); arrhythmogenic right ventricular dysplasia 12 (1); arrhythmogenic right ventricular dysplasia 13 (1)
